# OPA3

Organism: Homo sapiens
Source: Harmonizome dataset Pathway Commons Protein-Protein Interactions
Set type: interacting protein
Association: protein-protein associations from low-throughput or high-throughput protein-protein interaction data
Measurement: association by data aggregation

optic atrophy 3 (autosomal recessive, with chorea and spastic paraplegia). The mouse ortholog of this protein co-purifies with the mitochondrial inner membrane. Mutations in this gene have been shown to result in 3-methylglutaconic aciduria type III and autosomal dominant optic atrophy and cataract. Multiple transcript variants encoding different isoforms have been found for this gene. [provided by RefSeq, Oct 2009] (NCBI Entrez Gene Database, 80207)

Genes (5):
- APP (amyloid beta precursor protein)
- HNF4A (hepatocyte nuclear factor 4 alpha)
- KDM1A (lysine demethylase 1A)
- PRMT6 (protein arginine methyltransferase 6)
- SUV39H1 (SUV39H1 histone lysine methyltransferase)

Link: http://www.ncbi.nlm.nih.gov/gene/80207
